Organism: Homo sapiens
Source: Harmonizome dataset HMDB Metabolites of Enzymes
Set type: metabolite
Association: protein-metabolite associations by manual literature curation
Measurement: association by literature curation

Genes (34):
MOGAT3, PNLIP, APOA1, LPL, APOC3, LIPC, MOGAT1, LIPE, P4HB, DGAT2, PNPLA4, PLB1, PNLIPRP1, APOE, SLC27A1, APOB, MGLL, CPT1A, CPT1B, APOA4, CETP, PNLIPRP2, PNPLA3, LIPA, LIPG,
LIPF, CES1, APOA5, MOGAT2, CD36, CEL, MTTP, DGAT1, CPT2

Gene set: TG(18:1(9Z)/18:3(9Z,12Z,15Z)/22:5(7Z,10Z,13Z,16Z,19Z))
Link: http://www.hmdb.ca/metabolites/HMDB50178
